Set: RGS
Species: Caenorhabditis elegans
Database: WormEnrichr library Pfam Domains 2019
Set type: genes whose proteins contain a domain or belong to a family

Genes (13):
- grk-2 (G protein-coupled receptor kinase 2)
- grk-1 (G protein-coupled receptor kinase 1)
- rgs-2 (RGS domain-containing protein;Regulator of G-protein signaling rgs-2)
- pry-1 (Axin-like protein pry-1)
- rgs-3 (RGS domain-containing protein;Regulator of G-protein signaling rgs-3)
- rgs-5 (RGS domain-containing protein;Regulator of G-protein signaling rgs-5)
- egl-10 (Regulator of G-protein signaling egl-10)
- rgs-10 (Regulator of G-protein signaling rgs-10)
- rgs-9 (Regulator of G-protein signaling rgs-9)
- rgs-6 (Regulator of G-protein signaling rgs-6)
- rgs-1 (RGS domain-containing protein;Regulator of G-protein signaling rgs-1)
- rgs-11 (Regulator of G-protein signaling rgs-11)
- rgs-7 (C2 domain-containing protein;RGS domain-containing protein;Regulator of G-protein signaling rgs-7)
